SH3BGRL3 (Homo sapiens): relations recorded in MSigDB transcription factor motif sets

SH3BGRL3 has its expression controlled by FOXJ1; MYOD1; MYOG; NF1; PITX2; REPIN1; TBP; TEAD1; UBP1.